Axenfeld-Rieger syndrome
Homo sapiens, Enrichr library Rare Diseases GeneRIF ARCHS4 Predictions

Set type: genes associated with a disease
Resource: https://www.ncbi.nlm.nih.gov/gene/about-generif

Genes (200):
ABLIM1, ADAM9, ADAMTS1, AFF4, AHCYL1, AJAP1, AK5, ALCAM, ALPK2, ANO6, APP, ARHGAP21, ARHGAP35, ARHGEF12, ARL5A, ATP13A3, ATP2A2, ATRN, BACE1, BCL2L2, BLTP1, BMPR2, BPNT2, BTBD1, CA12,
CALD1, CALU, CAMSAP2, CDC42BPB, CDC50A, CDH11, CGNL1, CHN1, CLCN3, CLIC4, CLMP, CLTC, COBL, COL12A1, COL4A3, COL4A4, COL5A2, COL8A2, CRIM1, CTNND1, CYBRD1, DDR2, DKK3, DLG1, DNAJC10,
DNAJC6, DOCK1, DOCK9, DST, DSTN, DYNC1H1, EDIL3, EFR3A, EPB41L1, EPB41L2, EPB41L3, EXOC6B, FBN1, FEM1B, FERMT2, FGF10, FGF7, FKBP9, FN1, FNDC3B, FRMD6, FSTL1, GNG12, HDLBP, HECTD1,
HEG1, HTRA1, IL6ST, IPO7, ITGAV, ITGB5, ITGBL1, JCAD, KCNMA1, KIF13A, KIF1C, KIF5B, KLF9, LAMB1, LAMC1, LCNL1, LIMA1, LMO7, LMTK2, LPAR1, LPP, LRP1, LYNX1, MACF1, MAP1A,
MAP4, MBNL2, MGARP, MICAL2, MPRIP, MXRA7, MYO1B, MYO5A, MYOF, NCKAP1, NCS1, NEK7, NEO1, NFAT5, NFE2L1, NPTN, NR1D1, NR1D2, NTN4, NUAK1, PAFAH1B1, PALLD, PANK3, PARVA, PCDH7,
PCDHGC5, PDE4DIP, PDLIM5, PIK3C2A, PKD2, PLOD2, PPFIBP1, PPP3CB, PPP3R1, PREPL, PRNP, PSD3, PTGDS, PTPN11, PTPN14, PTPRK, PTPRM, RAB11FIP5, RAB6A, RAD23B, RAPH1, RASSF8, RHOQ, RTN4, RUSC2,
SAMD4A, SASH1, SCARB2, SECISBP2L, SEMA3C, SEPTIN10, SEPTIN8, SETD7, SFRP1, SH3BP4, SH3D19, SH3PXD2A, SLC20A2, SLC38A2, SLC4A11, SLC4A4, SLK, SNAP91, SORT1, SOWAHA, SPIN1, SPOCK1, SPTAN1, SPTBN1, SYN2,
SYNJ1, TANC1, TEAD1, TEF, THY1, TJP1, TLN2, TM9SF3, TMED7, TMTC1, TOM1L2, TRIO, UBR3, USO1, USP53, VSNL1, WASL, WDFY3, WWC2, YAP1, YWHAG, ZFYVE9, ZHX3, ZNF365, ZNF703
